# nucleoside transmembrane transporter activity

Organism: Drosophila melanogaster
Source: Gene Ontology annotations
Aspect: molecular function
Evidence codes: IBA biological aspect of ancestor; IDA direct assay; IEA electronic annotation; ISS sequence or structural similarity

Enables the transfer of a nucleoside, a nucleobase linked to either beta-D-ribofuranose (ribonucleoside) or 2-deoxy-beta-D-ribofuranose, (a deoxyribonucleotide) from one side of a membrane to the other.

Genes annotated directly (5):
- Ent3 (Equilibrative nucleoside transporter 3): enables, IEA; ISS; ISS PMID:12384580
- Ent1 (Equilibrative nucleoside transporter 1): enables, IEA; ISS; IBA; ISS PMID:12384580
- Ent2 (Equilibrative nucleoside transporter 2): enables, IDA PMID:17090699; IEA; IBA; ISS PMID:12384580
- CNT2 (Concentrative nucleoside transporter 2): enables, IEA
- CNT1 (Concentrative nucleoside transporter 1): enables, IEA

Further genes annotated to more specific terms (1):
Mpv17

Identifier: GO:0005337
Parent terms: is a nucleobase-containing compound transmembrane transporter activity; is a carbohydrate derivative transmembrane transporter activity
Child terms with annotated genes: nucleoside:sodium symporter activity (2); pyrimidine nucleoside transmembrane transporter activity (1)
